PMC6151027-12864 2018 5080 MOESM7 ESM.xlsx-LXR-RXR Activation 18 AR-DEGs-Symbol AR
Homo sapiens, Enrichr library Rummagene transcription factors

Study: PMC6151027
Set type: gene sets mined from supplementary tables of open-access papers
Resource: https://rummagene.com/

Genes (17):
LPL APOB SERPINF1 APOA4 HMGCR SCD LCAT FDFT1 TTR APOA5 ACACA ABCG8 PTGS2 ABCG5 NCOR1 IL1RAP FASN
